Organism: Homo sapiens
Source: Gene Ontology annotations
Aspect: biological process
Evidence codes: IEA electronic annotation; IMP mutant phenotype; ISS sequence or structural similarity

Genes annotated directly (2):
- BAD (BCL2 associated agonist of cell death): involved in, ISS
- VCP (valosin containing protein): involved in, IMP PMID:23498975; IEA

Genes annotated directly: involved in, IEA (4):
PRKN, HNF1A, MFN1, NDUFC2

GO term: positive regulation of mitochondrial membrane potential
Any process that activates or increases the frequency, rate or extent of establishment or extent of a mitochondrial membrane potential, the electric potential existing across any mitochondrial membrane arising from charges in the membrane itself and from the charges present in the media on either side of the membrane.
Identifier: GO:0010918
Synonyms: elevation of mitochondrial membrane potential
Parent terms: is a positive regulation of membrane potential; is a regulation of mitochondrial membrane potential
